# EGR3 (early growth response 3)

Organism: Homo sapiens
Source: ChEA3 tissue library, other lower GI
Content: genes co-expressed with the factor in samples of this tissue

Co-expressed genes (300):
HAS1, EGR2, FGF16, CMA1, NR4A3, RTP5, MAS1LP1, NFATC1, RPL6P5, CTSG, WNT9A, KLF2, EBF2, CCN1, GALR2, RNF122, TPSAB1, C11orf96, NR4A1, NTM, DPT, ITIH5, HSPB8, RTL3, RP11-438L7.3,
HDC, CXCL2, MAP3K14, OR2B11, MMP23A, PLXNB3, TDRD10, TNXB, PI16, ATF3, HMCN2, PER1, CSRNP1, RBPMS2, TPPP, NTSR1, GPR17, ADCYAP1, EMP1, LMNA, ADAMTS16, SLC8A2, PLIN4, BOC, TNFAIP6,
PLEKHG4, THBS4, CSF1, CNGA3, HES4, SMYD1, PDLIM3, KCNA1, RP11-64B16.2, FOSL1, KDM6B, GAS7, CH507-42P11.8, BHLHE40, FOSB, RCAN1, IQCJ-SCHIP1, GEM, ITPKB, SPEM2, PRIMA1, RP11-402P6.13, AC234582.2, TNXA, TRIB1,
CRY2, KCNQ4, SACK1D, PCP4L1, JDP2, MMP23B, MAS1L, CCN2, C1QTNF3, NPIPA3, SPRR2F, MAP3K8, AC010492.4, MMP19, ACKR3, AC255361.1, HSPB1P1, AOC3, RPL7P55, MFAP5, CDH23, PTGIS, TAMALIN, ZFP36, PODN,
NPTX1, JUND, CCL4L2, ZNF331, HNRNPA1P63, CASQ2, DUSP8, CD34, CPA3, HMX1, HOXC8, ATP1A2, TSPAN18, DNAJB5, GOLGA6L11P, COL8A2, RP11-309L24.6, DUSP1, RP11-96J15.1, MAFK, TP53INP2, PGM5, TNFAIP3, CCDC80, ASB2,
PKD1P1, CCL2, USP9YP2, TSPAN2, NPAS4, NFKBIA, ICAM1, RGS8, RHOB, COL6A2, IRGC, PSD, THBS3, CACNA1C, DPYSL3, SOCS3, JUNB, CYB5D1, CEBPD, GALNT16, SOD3, DES, IL4R, POSTN, BDKRB1,
NGFR, MYH11, DNM1P28, SPEG, LILRB5, HBEGF, PIM1, SMPX, EGR1, PDZRN4, PLN, ITGA7, WNT11, WNT10B, APOLD1, DUSP5, MEOX1, C7, MIDEAS, ELN, SIGLEC1, COL5A3, RPL30P4, CBARP, MRGPRD,
LIMS2, RP11-402P6.12, MAFF, DCLK1, RP11-761N21.2, CSPG4, EHBP1L1, CES5A, CXCL3, TSPAN11, NFASC, SERPINE1, SLC29A1, KLF4, CSRP1, ARC, NFKB2, MAPK4, PLXDC1, CNN1, SGCE, BTG2, CHRM2, MN1, HDAC4,
RPL36AP51, HOXC6, ABL2, PTGS2, IRF2BPL, CPXM2, TAGLN, RGMA, SRF, OR10V1, CCDC69, CCL4, PXDC1, TMEM278, ANGPTL2, MMP28, PPIAP1, DMPK, DAAM2, SVIL, ADCY5, NWD2, RP11-545G3.2, CTB-158E9.2, GSN,
MYADM, CAVIN1, NIPAL4, PDGFB, AC092646.1, MIB2, MYL9, TNFRSF12A, NFKBID, ADAMTS14, KCNH2, ARHGEF25, CLEC2L, NR4A2, KLF10, TUBB2A, LOXL1, SLITRK3, SLIT2, RP11-958N24.2, CDON, AGTR1, FHL1, KLHL4, MCAM,
PIM3, LRRN2, PDGFRL, LINC00266-2P, VASH1, RPL23AP93, BCL3, CACNA1H, PDE1B, CEBPB, RGS5, METRNL, IGSF9B, RP11-834C11.12, CDH5, KRT25, AC138969.4, COL6A6, SMTN, PPP1R15A, GRIN2D, MIDN, SYNM, JAM2, CBX7,
PDZD4, TPM1, KLF9, AP001331.1, ANGPTL1, JAM3, DDX3Y, TGFB3, HTRA3, CCL8, CADM3, CCL3, ACACB, HELZ2, LYVE1, CCDC9B, FGD5, CCL3L3, SLC25A25, SCHIP1, PKD1P6, NRP2, KCNN3, TBC1D3K, CREB5
